Organism: Homo sapiens
Source: ChEA3 tissue library, other lower GI
Content: genes co-expressed with the factor in samples of this tissue

Co-expressed genes (300):
MTRNR2L12, INTU, ELP2, TRPS1, TRDMT1, SOX5, ZFP82, ZNF667, PGBD2, CYP46A1, SERPINA10, LHFPL5, NXNL2, MYLK3, COA1, ZNF670-ZNF695, RPS4XP5, KIAA0753, SPICE1, STK3, ZNF333, CEP112, CTTNBP2, GPR137C, ZNF85,
ELF2, DHX40, ZNF542P, TECRL, FBXO15, CCDC169, ZNF66, TTC12, SLFN12L, XRCC2, ZNF846, GADL1, FRMD4B, TPRXL, CPLANE1, SHPRH, DNAH14, TRAPPC3L, GVQW1, PLEKHA5, BDP1, ZNF93, ZNF573, RP11-484L7.2, TMC2,
FGF13, TIGD1, SHOC1, SUPT20H, LRFN5, ZDHHC15, AP3B2, POTEC, ZNF814, KATNAL2, TMEM237, ZNF43, ZBTB20, SPATA6L, DELEC1, AMN1, AC004076.7, AC000367.1, NOPCHAP1, TMLHE, VCAN, CCDC125, GABRB3, NOX4, ZNF568,
CEP68, ENPP7P12, TSEN2, BICD1, AC006994.1, BAZ2B, PCDHB19P, PHB1P2, RGS17, KLF8, ADAM32, ZNF559, LRRC4C, RP11-749H20.3, CCDC144A, RP11-176H8.1, SRPK2, AL138479.3, RP11-453N18.1, PRH2, RP11-162A12.3, TRA2B, ZNF233, FZD3, USP17L7,
GCSAML, RP11-317B17.4, AL023806.1, RP11-455G16.1, GSTO2, TAS2R30, DDHD1, SPATA7, RP11-801G16.2, CFAP69, TAS2R64P, STK32A, RP11-631M21.7, RUFY3, MTRNR2L1, RBM28, RP11-351O1.4, ZNF37A, RP11-1264N5.1, AC063976.7, USP46, TEX35, ASB4, PRDX3P4, PATE4,
ZNF493, RP11-157K17.5, BBIP1, SACK1A, BCAS3, RP11-95J11.1, BNIP3P40, RPL7L1P10, DYNC2H1, ZNF626, DYNAP, RNF138P1, SLFN12, XXBAC-B562F10.11, TCF4, RP11-393I2.2, KIAA0825, CCDC148, UGGT2, TUT4, PSMD10P1, RP11-180P8.4, PCM1, GGNBP1, EFHC1,
CTB-179I1.3, ZPBP2, MMS22L, HTRA4, IQCF3, RP11-17G11.1, ZNF254, TPH2, RP11-432B6.1, RP11-95I19.2, GTF2F2P1, CHCHD4P5, CLN5, DEFB108B, ALG11, RP11-201O14.2, TRAJ18, INO80C, BMPR1B, ZNF248, RP11-809N8.6, KHDC1, CFL1P1, ZNF121, AOPEP,
KLHL7, ALG13, FCRL5, SPATA31G1, CEP97, NUDT13, AP002962.1, ZNF562, ERVW-1, RP11-39E3.5, RP11-491H9.4, ZNF737, VPS8, RP11-382A20.3, TSBP1, AP004289.2, BNIP3P10, ACTR8, AC124312.1, SCYL3, RP11-274J7.3, OFD1P17, KCNV1, ZNF84, LECT2,
TMEM14EP, FLRT2, RP11-301M17.2, ZSCAN30, CFL1P3, S100PBP, OSTCP8, WFDC12, MAGI2, KIF2A, RP4-591B8.2, KLRD1, ADAMTS9, RBM39, DNAH7, RP11-72B4.2, RP11-646I6.3, DDX3P1, ACSS3, ZSCAN31, WNK3, SNRPGP18, QTRT2, RP11-797J4.1, DPH6,
TTC34, LINC02898, ZNF736, C8orf34, ATXN3, SSBP2, PPHLN1, NAPG, ZFYVE16, REV1, TDRD3, RPGRIP1L, TUBGCP5, RP11-402L5.2, AC159540.14, B3GAT1, ALMS1, CTC-470E21.1, ZNF519, ZNF480, ARHGAP10, TP53BP1, ZNF678, ZSCAN23, AASDH,
TTL, CTD-2554C21.2, WDR19, DAAM1, UNC80, TEX9, AP004289.1, MTAP, ZNF836, RP1-37M3.8, CTB-51E13.1, CTD-2540L5.9, ZNF826P, ZNF660, ZNF582, MTBP, ZNF280D, ZNF442, MGA, RP11-539G18.1, RAD9B, RAD51B, AC109631.1, TET2, RP11-86K22.1,
RP11-52I18.1, CNTRL, SRD5A1, TSEN15P2, SNCAIP, PACRGL, TTI1, RUFY2, POU5F2, MSANTD4, ATM, ZNF577, CYB5R4, KMT2E, EPHA6, RWDD3, TRAJ12, FAM120C, RP11-768G7.1, RP11-340C20.3, RP11-57K17.1, TAMM41, ZNF638, ZNF471, AC003989.3

Transcription factor: ZNF135 (zinc finger protein 135)
